microRNA set: protein localization to organelle (GO:0033365)
Species: Rattus norvegicus
Database: miEAA, GO Annotations indirect mature

microRNAs (1):
rno-miR-30e-5p
